Organism: Caenorhabditis elegans
Source: Alliance of Genome Resources disease annotations
Evidence codes: IEA electronic annotation

Associated genes (9):
- grd-1 (Ground-like domain-containing protein): implicated via orthology, IEA based on IHH (Hsa)
- grd-11 (GRounDhog (hedgehog-like family)): implicated via orthology, IEA based on IHH (Hsa)
- grd-2 (Ground-like domain-containing protein): implicated via orthology, IEA based on IHH (Hsa)
- hog-1 (HintN domain-containing protein): implicated via orthology, IEA based on IHH (Hsa), Ihh (Mmu)
- qua-1 (Protein qua-1): implicated via orthology, IEA based on IHH (Hsa)
- wrt-1 (Warthog protein 1 N-product): implicated via orthology, IEA based on IHH (Hsa)
- wrt-4 (Warthog protein 4 N-product): implicated via orthology, IEA based on IHH (Hsa), Ihh (Mmu)
- wrt-7 (Warthog protein 1): implicated via orthology, IEA based on IHH (Hsa), Ihh (Mmu)
- wrt-8 (Warthog protein 8 N-product): implicated via orthology, IEA based on IHH (Hsa)

Further genes annotated to more specific terms (1):
- sma-6 (Serine/threonine-protein kinase receptor sma-6)

Disease: brachydactyly type A1
A brachydactyly characterized by rudimentary or fused middle phalanges of all the digits and shortened proximal phalanges of the thumbs and big toes.
Identifier: DOID:0110964
Synonyms: BDA1; Farabee-Type Brachydactyly; SHORT STATURE WITH NONSPECIFIC SKELETAL ABNORMALITIES 2; SNSK2
Parent terms: is a brachydactyly; is a autosomal dominant disease; is a Short stature with nonspecific skeletal abnormalities
Child terms with annotated genes: brachydactyly type A1D (1)
